Organism: Homo sapiens
Source: Enrichr library Rare Diseases GeneRIF ARCHS4 Predictions
Set type: genes associated with a disease
Resource: https://www.ncbi.nlm.nih.gov/gene/about-generif

Genes (200):
ABCC1, ABL1, ACTN1, ACTN4, ADAM9, AKT1, ANKRD52, ANXA5, APH1A, APP, ARHGEF11, ATP13A3, B4GALT5, BCAR1, BCL9L, BLTP2, CALR, CALU, CANT1, CAPN2, CAPNS1, CARM1, CAVIN1, CCND1, CD151,
CDC42BPB, CDC50A, CENPB, CHMP4B, CHPF2, CKAP4, CLIC4, CLTC, CNOT12, COL4A2, COL6A1, COL6A2, CRIM1, CRTAP, CTNNA1, CTNND1, CYFIP1, DLST, DVL3, ECE1, EFEMP2, EHD2, EHD4, EIF3B, EIF4G1,
ERF, ETF1, EXT1, EXT2, FAM120A, FKBP10, FLII, FLNA, FLNB, FN1, FNDC3B, FOSL2, FRMD6, FSTL1, FUBP3, GALNT2, GANAB, GATAD2A, GCN1, GNB1, GNG12, GPR107, HDGF, HDLBP, HEG1,
HNRNPL, HNRNPUL1, IER3, INF2, INPPL1, IPO7, ISY1-RAB43, ITGB1, ITGB5, KDM5C, KHSRP, KIRREL1, LAMB1, LAMB2, LAMC1, LAMP1, LASP1, LMNA, LMNB2, LOXL2, LRP1, LRP10, LRRC59, LTBP2, MAPKAP1,
MAPKAPK2, MGAT4B, MICALL1, MLEC, MMP14, MOGS, MRC2, MYH9, MYO1B, MYO1C, MYO1E, MYOF, NACC1, NCOR2, NDST1, NECTIN2, NFE2L1, NIBAN2, NOP9, NOTCH2, NT5E, OSMR, P4HB, PALM2AKAP2, PARVA,
PHRF1, PIEZO1, PIP5K1A, PKM, PLCB3, PLOD1, PLXNB2, POFUT2, PTBP1, PTK7, PTPN1, PTPN11, PVR, PXDC1, PXDN, PXN, RAB35, RAD23B, RHOC, RNF145, RRBP1, SBNO2, SCAF1, SDC4, SDF4,
SEC16A, SEC61A1, SELENON, SEPTIN9, SERPINH1, SH3BP4, SH3PXD2B, SHC1, SLC12A4, SLC39A7, SLC4A2, SLC7A1, SMG5, SNX33, SNX9, SPSB1, SUPT6H, SURF4, SYDE1, SZRD1, TAOK2, TFE3, THBS1, TIMP2, TLN1,
TM9SF3, TMEM63B, TNFRSF12A, TNIP1, TPD52L2, TPM4, TRAF7, TRAM2, TRIM25, TRIO, TRIP10, TRIP12, TTYH3, TUBB6, U2AF2, UBE2Z, UBE3C, UPF1, VCL, VCP, VIM, WDR1, YKT6, ZC3H7B, ZDHHC5

Set: Lymphatic neoplasm
